# hairless

Organism: Rattus norvegicus
Source: Rat Genome Database, Mammalian Phenotype annotations

having no hair at any time throughout lifespan, generally referring to primary genetic hairlessness

Genes whose perturbation gives this phenotype (1):
- Hr (HR, lysine demethylase and nuclear receptor corepressor): PMID:21325752

Identifier: MP:0003815
Synonyms: nude
Parent terms: is a abnormal hair growth
